Organism: Homo sapiens
Source: Harmonizome dataset HMDB Metabolites of Enzymes
Set type: metabolite
Association: protein-metabolite associations by manual literature curation
Measurement: association by literature curation

Genes (34):
APOA1, APOA4, APOA5, APOB, APOC3, APOE, CD36, CEL, CES1, CETP, CPT1A, CPT1B, CPT2, DGAT1, DGAT2, LIPA, LIPC, LIPE, LIPF, LIPG, LPL, MGLL, MOGAT1, MOGAT2, MOGAT3,
MTTP, P4HB, PLB1, PNLIP, PNLIPRP1, PNLIPRP2, PNPLA3, PNPLA4, SLC27A1

Gene set: TG(18:1(9Z)/20:3(5Z,8Z,11Z)/20:5(5Z,8Z,11Z,14Z,17Z))
Link: http://www.hmdb.ca/metabolites/HMDB49957
